Set: DHRS7B
Species: Homo sapiens
Database: Harmonizome dataset Pathway Commons Protein-Protein Interactions
Description: dehydrogenase/reductase (SDR family) member 7B. This gene is located within the Smith-Magenis syndrome region on chromosome 17. It encodes a protein of unknown function. [provided by RefSeq, Jul 2008] (NCBI Entrez Gene Database, 25979)
Link: http://www.ncbi.nlm.nih.gov/gene/25979
Set type: interacting protein
Association: protein-protein associations from low-throughput or high-throughput protein-protein interaction data
Measurement: association by data aggregation

Genes (471):
PYCR2, PABPC1, PPP2R5C, IMMT, YWHAZ, CLPTM1, GLUD1, RAB5C, CHP1, BABAM1, SRP72, NDUFA8, CLPX, DAD1, RPL7, PHB1, XPO5, RPLP1, TUBB3, CCT7, SYNGR1, TBCD, NDUFAF3, ACSL4, HSP90AB1,
CERS1, HEATR1, TRIM28, BZW1, DYNC1LI1, DNAJA2, DNAJA1, GDPD1, PGAM5, NDUFAF4, ESYT1, TMEM109, TIMM10, RPSA, AFG3L2, SLC25A18, IRAK1, RPL23A, SDHA, HACD3, ECPAS, TM9SF2, FKBP8, RPS14, YWHAE,
MED15, MTX1, MTDH, KRTCAP2, AGPS, SRP68, AIFM1, SPTLC1, MED13, TMED2, SFXN1, SHMT2, UGGT2, CANX, HLA-C, RPL22, RPL6, TNPO1, ATP2B4, PGRMC1, TTI1, UIMC1, PPP2R1B, ATP5PB, TMEM205,
ST13, MED19, NUP93, RPL5, CDIPT, ACIN1, RCN2, MTA2, GCN1, HNRNPDL, TNPO3, VIM, RAB6A, CAD, ZMPSTE24, OSBPL8, DNAJC11, MED25, GPAT4, MED9, BRCC3, GNB3, LPCAT1, VAMP3, HNRNPK,
ATP5F1B, RPN1, ATP5MK, NSDHL, NLRX1, MED16, SSR1, TUFM, DNAJC7, COXFA4, TMX3, RPL19, YWHAB, TMED9, ATP1A1, RPL12, SEC61B, RPS27, RAB1B, STAT2, ACSL1, RDH11, HNRNPD, PARP1, CCDC47,
HSPA8, LMBR1, MED17, CSTF1, TNPO2, HSPA1B, HECTD1, PHGDH, ELOC, RPL4, DPM1, PHB2, RPL27, MED13L, IRS4, FDFT1, TAGLN2, STOML2, TRIP13, LRRC59, RPS4X, STAT3, TMEM161A, UQCRC1, DHRS7,
ATP5PD, ARL8B, FAF2, SLC25A1, RANBP9, LAMP1, CPT2, RAI14, KLHDC2, TUBA1B, CIP2A, TBC1D15, GID8, MOGS, RFT1, ASPH, PTRH2, CALM1, TFRC, HSPA6, RUVBL2, NRF1, RAB10, COPB1, MED12,
TOMM70, DDX20, USP7, VAC14, SUCLA2, MED26, RAB5B, CSE1L, ARFGEF1, ARL8A, LRPPRC, MED29, ACOT8, EPRS1, VDAC1, SLC25A10, ALYREF, STT3B, RAB7A, EEF2, COX5A, RAD23B, PSMD2, SDF4, YWHAQ,
FAM162A, MED27, VCP, PTGES2, HNF4A, ATP5PO, RPL35, SCO2, ESYT2, FANCI, TP53BP1, CEPT1, DDOST, ALDH3A2, SLC25A12, EIF4A1, SLC37A4, CCDC124, PSMC6, COX6C, LMAN2, SPAG5, VDAC2, NDUFS2, TUBB2A,
POLR2A, YME1L1, YBX1, NDUFA13, FANCD2, EIF2S1, MMS19, ATAD3A, RPL17, DYNC1LI2, RPN2, NUCLEOLIN, TMED10, RPS6, DYNC1H1, CCT2, ABRAXAS1, TUBB4A, DNAJA4, ATP5MG, MED24, XPOT, RPL15, SYNJ2BP, IPO8,
TRAFD1, LETM1, IPO7, SCCPDH, COPB2, UFL1, PSMD6, ATP5F1C, GIGYF1, SLC16A1, ACSL3, NDUFS3, MON2, SLC3A2, RAB4A, RPL21, TM9SF4, DYNC1I2, RBBP4, MARS1, HSPD1, GTF3C3, TNS2, PCYOX1, COPA,
CYB5R3, ATP5MF, PPP6C, RAB21, SMC1A, KPNA2, RAB8A, ATP5F1A, BABAM2, MED14, SCAMP3, TRAP1, NAP1L1, COX17, RAD23A, GTF3C5, YWHAG, ATXN10, DNAJB12, ALG1, PPP2CB, CYP51A1, AKAP8L, SKP1, TUBA1C,
MED8, PPP2R1A, XPO1, MED4, ABRAXAS2, CCNC, SLC25A11, SLC1A5, SLC7A5, MED23, SSR4, PTOV1, RFC3, RTN4, HSP90AA1, SRPRB, EEF1B2, RPL14, HECW2, FAR1, MDN1, ATP5PF, COX4I1, TTC1, BAG2,
UBE3C, VAPA, APMAP, CHCHD6, ATAD3B, GOLGA2, ATR, BSG, TIMM23, SRSF2, KPNB1, TIMM50, NOMO1, SMC4, CCT5, UBE2C, RUVBL1, TUBB, M6PR, NOP58, ATG2A, EEF1G, ACTB, RPL26, C3,
HAX1, CLTA, CUL1, HNRNPM, PGRMC2, IMPDH2, PTPN1, MED20, UBC, SACM1L, DHCR7, SEC22B, SNRPF, B3GNT1, RPL36, ATXN2L, XRCC5, PRKDC, SMC3, AUP1, IARS1, NDUFS7, POLR2B, RAB2A, MLLT11,
RPS28, PPT1, NCLN, ZNG1F, GNPAT, AURKB, SLC25A4, SEC61A1, RAB11A, CDK19, ARFGEF2, ATP5F1D, BAX, NDUFA5, CCDC85C, STT3A, SERBP1, PNKD, FAM186B, POLDIP2, CLPB, LMAN1, ABHD12, NUP210, TMX1,
PCNA, MAD2L1, NIPSNAP1, SLC25A13, PRKAR2A, TECR, TOMM22, CLCC1, ATP1B3, VAT1, HM13, PIKFYVE, RAB14, TOR1AIP1, RPL18, RPL29, TTC28, UNC45A, SPTLC2, C1QBP, RPS3A, NUP205, HADHA, TMEM33, UQCRC2,
RPL8, PCBP2, TXN, SCFD1, DDB1, SSR3, RPL13, STUB1, LYPLAL1, PCBP1, SLC25A6, SLC25A3, HADHB, TARS2, CAPRIN1, TUBB6, CYB5B, RPL3, SV2A, COMT, RANBP1, BCAP31, HUWE1, EPHX1, SLC25A5,
CLPP, WRNIP1, APP, STIP1, HSD17B12, ARCN1, MLF2, ERLIN2, ELOB, CHCHD3, ATP2A2, UBD, POLR2H, HSPBP1, RDH13, MAIP1, EMD, NOMO3, RPL23, TUBB4B, RPLP2
